Organism: Mus musculus
Source: miEAA, GO Annotations indirect mature

microRNAs (5):
mmu-let-7i-5p, mmu-let-7e-5p, mmu-miR-29b-3p, mmu-miR-29a-3p, mmu-miR-29b-1-5p

microRNA set: protein heterotrimerization (GO:0070208)
